Organism: Gallus gallus
Source: Gene Ontology annotations
Aspect: biological process
Evidence codes: IEA electronic annotation

Genes annotated directly (1):
- GK5: involved in, IEA

GO term: glycerol catabolic process
The chemical reactions and pathways resulting in the breakdown of glycerol, 1,2,3-propanetriol, a sweet, hygroscopic, viscous liquid, widely distributed in nature as a constituent of many lipids.
Identifier: GO:0019563
Synonyms: glycerol breakdown; glycerol catabolism; glycerol degradation
Parent terms: is a glycerol metabolic process; is a alditol catabolic process
